# meiotic metaphase I

Organism: Drosophila melanogaster
Source: FlyBase phenotype annotations (phenotypic class, or the anatomical structure affected)

Genes whose perturbation gives this phenotype (7):
- wisp (wispy): wisp<11-600> PMID:10747060; wisp<12-3147> PMID:10747060; wisp<14-1299> PMID:10747060
- c(3)G (crossover suppressor on 3 of Gowen): c(3)G<unspecified> PMID:11642126
- alphaTub67C (alpha-Tubulin at 67C): αTub67C<P40> PMID:10353897
- mei(2)yh92: mei(2)yh92<1>
- pAbp (poly(A) binding protein): pAbp<duo>
- asl (asterless): asl<1> (male) PMID:9700163
- east (enhanced adult sensory threshold): east<hop-7> PMID:12665554
